Gene list: MP:0003107 abnormal response to novelty
Species: Mus musculus
Database: Enrichr library MGI Mammalian Phenotype 2017
Set type: genes associated with a phenotype

Genes (17):
- Ap1s2 (adaptor-related protein complex 1, sigma 2 subunit)
- Arf4 (ARF GTPase 4)
- Cdh23 (cadherin related 23 (otocadherin))
- Chrnb2 (cholinergic receptor nicotinic beta 2 subunit)
- Dolk (dolichol kinase)
- Elfn1 (leucine rich repeat and fibronectin type III, extracellular 1)
- Espn (espin)
- Fmr1 (fragile X messenger ribonucleoprotein 1)
- Hipk2 (homeodomain interacting protein kinase 2)
- Htr5a (5-hydroxytryptamine (serotonin) receptor 5A)
- Mecp2 (methyl CpG binding protein 2)
- Nat8l (N-acetyltransferase 8-like)
- Npas3 (neuronal PAS domain protein 3)
- Ophn1 (oligophrenin 1)
- Shank2 (SH3 and multiple ankyrin repeat domains 2)
- Shank3 (SH3 and multiple ankyrin repeat domains 3)
- Slc18a2 (solute carrier family 18 (vesicular monoamine), member 2)
